hypomyelinating leukodystrophy 4
Mus musculus, Alliance of Genome Resources disease annotations

A hypomyelinating leukodystrophy characterized by autosomal recessive inheritance of hypotonia, nystagmus, psychomotor developmental delay, and severe hypomyelinating leukoencephalopathy that has material basis in homozygous mutation in the HSPD1 gene on chromosome 2q33.

Identifier: DOID:0060789
Synonyms: HLD4; MITCHAP60 disease; mitochondrial HSP60 chaperonopathy; Pelizaeus-Merzbacher-like disease due to HSPD1 mutation
Parent terms: is a autosomal recessive disease; is a hypomyelinating leukodystrophy; is a mitochondrial metabolism disease
Evidence codes: IEA electronic annotation

Associated genes (1):
- Hspd1 (heat shock protein 1 (chaperonin)): implicated via orthology, IEA based on HSPD1 (Hsa)
